WP_CELIAC_DISEASE_MECHANISM_AND_THERAPIES
Homo sapiens, MSigDB 2026.2.Hs, WikiPathways

Celiac disease mechanism and therapies

Exact source: WP5562

Members (13):
IL15 DHODH GZMB F2RL1 TGM2 IL2 TNF EGFR IFNG ITGA4 CD4 IL21 ITGB7
